JHH-7
Homo sapiens, Harmonizome dataset COSMIC Cell Line Gene CNV Profiles

cell line derived from liver (Cancer Cell Line Encyclopedia)

Set type: cell line
Association: gene-cell line associations by copy number variation of gene across cell lines
Measurement: copy number variation by microarray

High copy number (40):
LRP5, CLEC14A, SSTR1, TTC6, GAL, TESMIN, CPT1A, MRPL21, IGHMBP2, MRGPRD, MRGPRF, TPCN2, MIR548K, FADD, PPFIA1, MYEOV, CTTN, FGF3, ANO1, FGF4, FGF19, CCND1, LTO1, GPR31, TCP10L2,
RNASET2, RPS6KA2, TTLL2, TCP10L3, UNC93A, MIR3939, CEP43, CCR6, MTRNR2L1, UBBP4, FAM27E5, FLJ36000, LINC02693, PPP6R3, SHANK2

Low copy number (6):
EVC, EVC2, EEF1DP3, STS, IFNA5, CES1P1
